Relations of Homo sapiens STRA8 in curated interaction databases, through Pathway Commons

STRA8 interacts with ANKRD11 (IntAct/BioGRID) [PMID 32296183]; CTAG1A (IntAct/BioGRID) [PMID 32296183]; CTAG1B (IntAct/BioGRID) [PMID 32296183]; CTDSP1 (IntAct/BioGRID) [PMID 32296183]; MEOX2 (BioGRID) [PMID 32296183]; NME2P1 (BioGRID) [PMID 33961781]; POU6F2 (IntAct/BioGRID) [PMID 32296183]; SERTAD2 (IntAct/BioGRID) [PMID 32296183]; TFIP11 (IntAct/BioGRID) [PMID 32296183]; ZMYND12 (IntAct/BioGRID) [PMID 32296183].